Gene class: Catecholamine metabolism
Species: Homo sapiens
Database: Human Protein Atlas

Genes (8):
SULT1A3, SULT1A4, COMT, AOC2, SULT1A2, SULT1A1, LRTOMT, MAOA
